# mannose to fructose-6-phosphate catabolic process

Organism: Gallus gallus
Source: Gene Ontology annotations
Aspect: biological process
Evidence codes: IEA electronic annotation

The chemical reactions and pathways in which mannose, the aldohexose manno-hexose, is converted to fructose-6-phosphate.

Genes annotated directly (1):
- MPI (mannose phosphate isomerase): involved in, IEA

Identifier: GO:0061611
Synonyms: mannose metabolism to fructose-6-phosphate
Parent terms: is a fructose 6-phosphate metabolic process; is a mannose catabolic process
